# MP_MAXILLARY_SHELF_HYPOPLASIA

Organism: Mus musculus
Source: MSigDB 2026.2.Mm, Mammalian Phenotype Ontology

decrease in the number of normal cells in normal arrangement in the maxillary shelf, typically resulting in decreased size

Members (6):
Ednrb, Esrp1, Mn1, Prrx1, Rspo2, Vax1

Exact source: MP:0009898
